# hsa-miR-4711-5p

Organism: Homo sapiens
Source: Harmonizome dataset TargetScan Predicted Conserved microRNA Targets
Set type: microRNA
Association: target gene-microRNA associations predicted using conserved miRNA seed sequences
Measurement: association by computational motif search

Genes (256):
PTPRE ZDHHC15 CHST14 LRCH2 RAB11FIP2 ARHGAP9 WDFY3 GABPA DR1 C1R CASZ1 KRT10 HACE1 GADD45A CBX5 TTBK2 ZNF333 AGO4 MGST2 FBXO28 WNT4 CILP CACNA1H APTX ZFHX4
SASH1 CALM3 DMRTB1 PHF8 ATP2B1 LRRC66 R3HDM1 HMGB1 MSL2 CCDC102A HECW2 TMEM9B BPTF AAK1 MBNL2 CROT FAM168B PALM2AKAP2 KPNB1 ZFPM2 ARHGAP20 ELAPOR2 MTSS1 TRAF3 SCD5
MMP28 SEL1L FLJ45513 CARINH DNAJB1 RTN1 CTTN STRBP SCN2B RYR2 FBXL17 KCNA3 DCUN1D5 LMO7 MPRIP CELF1 MOSMO TRAPPC8 SIK2 TIMP2 DMXL1 CDKN2C BACH2 VGLL4 ADAMTS3
ANO1 FAM120A NFYB SYT1 TGFA CSNK1G2 PDE3B GPRASP1 RBM12 CAVIN4 TLK2 RASSF8 FGF9 ERLIN1 SCN4B RALA CD24 SMAD3 NCMAP HS2ST1 USP9X TAFAZZIN CDH1 MRPS14 SNAP91
PSME3IP1 APBB2 SAP30L ETS1 SMAD9 HEG1 LMTK2 FAT1 MAP4 N4BP2L1 PARM1 EBF3 ZFC3H1 NUP58 UBAC2 ARID2 OLFM3 LHX6 ZBTB44 CAMK2D APCDD1 PPP6R2 RAB14 ARHGAP36 FAM229A
KDM7A IGDCC4 BAZ2A VSIG10 NRCAM CSNK2A1 SEC14L1 TXLNG TCERG1L PRDM8 FGF5 CALCA COL18A1 ELAVL4 BNIP2 APAF1 SEC16B CAMK2G RANBP9 ATP6V1A MYT1 UHMK1 GPHN BCLAF3 H3-3B
RPIA CTCF ZFAND5 RAP2B PIGN USP47 ANKRD13B COQ9 ZBTB5 RABL3 EIF4E PPM1A BMP6 CALCOCO1 RETREG3 LUZP1 SLC24A4 SLC35C1 FAM8A1 CNNM1 GDPD1 SLC31A1 ING5 CDK13 TMEM121B
JOSD1 RPGRIP1L ARID3B CTBP2 CNOT1 MED1 PPARGC1B SNX1 RIGI STRN TMEM65 ANK3 SMG1 UBE2D3 SPCS3 NEXMIF CEBPB CDC50A RAVER1 LMX1A POU2F1 WDR82 FAM13A SPTBN1 ARK2N
TMEM86A SC5D SRL NFIB INAVA MEIS1 CLIP4 ZNF280C SNX16 FSTL1 RBMS1 SEPSECS PDS5B ADCY9 TLCD4 LPGAT1 MAP1B ZC3H7B ZNF346 ATRN MIER3 CORO2A NCOR1 KDM5A C3orf70
FAM216B NECAB3 TCF4 HIF1AN SV2B FOXP2 ADAT2 CELF2 SRCIN1 PHIP ANTXR2 KDR KATNAL1 NUFIP2 EXOC5 REPS2 ZFHX3 STXBP4 ZNF609 SH3TC2 PIP4K2A FAIM2 MAF ONECUT2 IRGQ
RC3H1 DICER1 FMNL3 DPY19L3 SP1 SOX12

Link: http://www.targetscan.org/cgi-bin/targetscan/vert_70/targetscan.cgi?mirg=hsa-miR-4711-5p
